GO term: nuclear pore outer ring
Species: Drosophila melanogaster
Database: Gene Ontology annotations
Description: A subcomplex of the nuclear pore complex (NPC) that forms the outer rings of the core scaffold, a lattice-like structure that gives the NPC its shape and strength. In S. cerevisiae, the two outer rings each contain multiple copies of the following proteins: Nup133p, Nup120p, Nup145Cp, Nup85p, Nup84p, Seh1p, and Sec13p. In vertebrates, the two outer rings each contain multiple copies of the following proteins: Nup133, Nup160, Nup96, Nup75, Nup107, Seh1, Sec13, Nup43, Nup37, and ALADIN. Components are arranged in 8-fold symmetrical 'spokes' around the central transport channel. A single 'spoke', can be isolated and is sometimes referred to as the Nup84 complex (S. cerevisiae) or the Nup107-160 complex (vertebrates).
Identifier: GO:0031080
Synonyms: Nup107-120 complex; Nup107-160 complex; Nup84 complex
Parent terms: is a nuclear protein-containing complex; part of nuclear pore
Aspect: cellular component
Evidence codes: IBA biological aspect of ancestor; IEA electronic annotation; ISS sequence or structural similarity

Genes annotated directly (3):
- Nup160 (Nucleoporin 160kD): part of, ISS
- Nup37 (Nucleoporin 37kD): part of, IEA; ISS; IBA
- Nup44A (Nucleoporin at 44A): part of, IBA

Genes annotated directly: part of, ISS; IBA (5):
Nup107, Nup133, Nup43, Nup75, Sec13
